TET3 (tet methylcytosine dioxygenase 3)
Homo sapiens, ChEA3 tissue library, pancreas

Content: genes co-expressed with the factor in samples of this tissue

Co-expressed genes (300):
SPTAN1, TANC1, TCF3, MAML1, RCC2, EPHB4, FGD6, TLE3, CREBBP, REST, ATXN7L3, KDM2B, CNN2, AMER1, ZBED4, SMARCC1, DBN1, ZC3H4, PLCG1, TNFRSF10B, PRKX, PRAG1, CRAMP1, SH3BP1, PKP4,
ARID3B, DLG5, RNF44, KIF7, TGIF2, ZNF362, UBQLN4, AIF1L, SLC38A1, YPEL4, TAF4, KHSRP, AJUBA, ZNF646, GATAD2A, ZNF532, MORC2, PATZ1, MVB12B, YAP1, IGDCC4, HIC2, TRIM24, HNRNPUL1, FRAS1,
LIMK1, SHANK2, SERTAD2, CAMKK2, VASP, MEX3A, MTCL1, GREB1L, ELF4, CBX2, JDP2, NDST1, EP400, SP1, HCFC1, LARP4B, CCDC88C, PBX2, AMOTL2, GTF3C2, NHSL1, OSBPL3, KDM5B, BIN1, TTLL4,
NACC1, VANGL1, PDE7A, ZNF512B, IGF2BP1, SPECC1, GPR161, MYH9, RFX5, SERINC5, RBMS2, RBMS1, NSD2, KCTD15, CHAF1A, ZC3H18, SEPTIN9, AL034550.1, TSPAN14, TOB2, MICALL1, MN1, MAP3K1, SPTBN1, PPP1R26,
ANKS6, IRS1, IGF2BP2, ARID1A, CCNJL, IGSF3, MOV10, YBX3, WWC2, TBC1D16, PRKCSH, ASAP2, COL4A5, CTB-50L17.10, PRICKLE1, JAG1, LLGL1, KEL, MAD1L1, DDX12P, RTN4R, WIZ, ATF7IP, FBXL19, CTBP2,
UTRN, ZBTB39, DDX42, CGN, CHERP, CASP2, INPPL1, ZNF740, ZNF609, ATP11C, KDM1A, RP11-22B23.1, EXOC7, DOCK5, POLE, DIDO1, NADK, ARID3A, ADGRL3, MYO18A, MED12, LIMD2, MDFI, TYRO3, PLEKHA8,
ACSF2, RPTOR, ZNF219, SBK1, ZNF710, SMARCD1, KRT18, CTC-281F24.5, ARHGEF19, TCOF1, GRK6, CHD8, ACTMAP, EZH2, KMT5A, ENC1, LAMB1, ANOS1, ZBTB34, FASN, CABLES2, SLC7A7, MRTFA, BAZ1A, LRRN1,
COL4A6, FGFRL1, MEGF8, NATD1, PABPC1, CCDC85C, METRNL, ARHGEF10, CEP192, CEP250, GMEB2, PCDHB2, FZD5, PLXNA1, APAF1, RTL10, ZNF74, KDM2A, DIAPH3, HOMER3, SMO, TET1, KMT2D, MYO9B, ZBTB46,
ARHGEF2, PRR5-ARHGAP8, EPHA1, DTX4, AUTS2, DNMT1, NSD1, CDH3, E2F3, CSK, PTBP1, TRBC2, CELSR1, CADM4, AC104131.1, ARHGEF18, GJD3, CNOT6, PTPRS, SLX4, CTTN, FRAT2, SLC7A6, FLII, PTPRF,
PTPRG, PPP1R9B, LAMA1, TLE1P1, KALRN, BRPF1, ZNF385A, DNMT3B, GNRHR2P1, PPP1R18, KRT19P1, PRRC2A, ARHGAP39, TIAM2, BEND3, RBM38, SLC22A23, CDK13, PLEKHG4B, KIAA1671, SCUBE3, AXIN1, FOXA1, FZD7, CHD4,
ADAMTS7, CNOT3, MYCL, LMNB1, ITSN1, POLD1, RRP1B, ADCY6, RGS19, CCND1, STRN4, PIK3C2B, PLEKHG5, MOGS, ILF3, KNTC1, FKBP10, ZNF629, KRT8, DOT1L, TCF7L1, FZD2, ZBTB12, MMP15, TRIOBP,
SLC2A3, GPT2, GGA3, KDM3B, MEX3D, LASP1, INCENP, HIP1, KIF1C, SMARCD2, CCDC14, GMIP, ANKS1A, NYNRIN, DCP2, STK38, DNMT3A, NAP1L4P1, SEPTIN8, PLD2, CNTNAP2, AGRN, SETD1B, NCK2, ASXL1
